# PMC6547541-13059 2019 1713 MOESM2 ESM.xlsx-Eig DN-Unnamed 71

Organism: Homo sapiens
Source: Enrichr library Rummagene signatures
Set type: gene sets mined from supplementary tables of open-access papers
Resource: https://rummagene.com/

Labelled down (18):
RBPJ, SLC16A7, SMARCD1, SMO, SP100, TCEA3, TET3, TLR3, TNFRSF10A, TNFRSF10B, TNFRSF10C, TNFRSF10D, TPBG, TRAF4, TRAF7, UBE2U, YAP1, ZFHX3

Study: PMC6547541
